RAB15 (Homo sapiens): relations recorded in curated interaction databases

RAB15 interacts with AGR2 (BioGRID) [PMID 31436131]; ANLN (BioGRID) [PMID 31586073]; BAG6 (BioGRID) [PMID 30804014]; CD177 (IntAct) [PMID 21193407]; CDK2 (BioGRID) [PMID 21319273]; CFTR (IntAct) [PMID 31324722]; FGFR1 (BioGRID) [PMID 18022941]; GABARAPL1 (IntAct) [PMID 20562859]; H2AB1 (BioGRID) [PMID 33961781]; HERC1 (BioGRID) [PMID 33961781]; HEXIM1 (BioGRID) [PMID 29845934]; HNRNPH1 (BioGRID) [PMID 26760575]; HSPA2 (BioGRID) [PMID 33961781]; MDM2 (BioGRID) [PMID 33961781]; MICALL1 (BioGRID) [PMID 33961781]; OBI1 (BioGRID) [PMID 33961781]; PRKN (BioGRID) [PMID 35256949]; RABIF (BioGRID/HPRD) [PMID 12105226]; RAP1GDS1 (IntAct/BioGRID) [PMID 28514442, 33961781]; RPH3A (HPRD) [PMID 12578829]; RYBP (IntAct/BioGRID) [PMID 34316702]; TOR1AIP2 (IntAct/BioGRID) [PMID 28514442, 33961781]; TSEN15 (BioGRID) [PMID 33961781]; UBE2M (BioGRID) [PMID 28581483]; UBL4A (BioGRID) [PMID 23246001].
RAB15 interacts with VDAC3 (BioGRID) [PMID 31536960].